Organism: Homo sapiens
Source: miEAA, miRPathDB GO Molecular function mature

microRNAs (1):
- hsa-miR-4689

microRNA set: secondary active transmembrane transporter activity
